# TG(24:1(15Z)/20:3n6/18:2(9Z,12Z))

Organism: Homo sapiens
Source: Harmonizome dataset HMDB Metabolites of Enzymes
Set type: metabolite
Association: protein-metabolite associations by manual literature curation
Measurement: association by literature curation

Genes (34):
APOA1, APOA4, APOA5, APOB, APOC3, APOE, CD36, CEL, CES1, CETP, CPT1A, CPT1B, CPT2, DGAT1, DGAT2, LIPA, LIPC, LIPE, LIPF, LIPG, LPL, MGLL, MOGAT1, MOGAT2, MOGAT3,
MTTP, P4HB, PLB1, PNLIP, PNLIPRP1, PNLIPRP2, PNPLA3, PNPLA4, SLC27A1

Link: http://www.hmdb.ca/metabolites/HMDB52206
